GO term: mesenchymal cell proliferation
Species: Macaca mulatta
Database: Gene Ontology annotations
Description: The multiplication or reproduction of cells, resulting in the expansion of a mesenchymal cell population. A mesenchymal cell is a cell that normally gives rise to other cells that are organized as three-dimensional masses, rather than sheets.
Identifier: GO:0010463
Parent terms: is a cell population proliferation
Child terms with annotated genes: mesenchymal cell proliferation involved in lung development (1); kidney mesenchymal cell proliferation (3); mesenchymal cell proliferation involved in ureteric bud development (2); metanephric cap mesenchymal cell proliferation involved in metanephros development (1)
Aspect: biological process
Evidence codes: IEA electronic annotation

Genes annotated directly (3):
- FGF4 (fibroblast growth factor 4): involved in, IEA
- FGF7 (fibroblast growth factor 7): involved in, IEA
- MSX1 (msh homeobox 1): involved in, IEA

Further genes annotated to more specific terms (7):
BMP2, BMP7, GPC3, OSR1, SHH, STAT1, TBX2
